Organism: Mus musculus
Source: Alliance of Genome Resources disease annotations
Evidence codes: IEA electronic annotation

Associated genes (3):
- Lmna (lamin A): implicated via orthology, IEA based on LMNA (Hsa), LamC (Dme)
- Lmnb1 (lamin B1): implicated via orthology, IEA based on LamC (Dme)
- Lmnb2 (lamin B2): implicated via orthology, IEA based on LamC (Dme)

Disease: autosomal recessive Emery-Dreifuss muscular dystrophy 3
An Emery-Dreifuss muscular dystrophy that has material basis in an autosomal recessive mutation of the LMNA gene on chromosome 1q22.
Identifier: DOID:0070248
Synonyms: atypical Emery-Dreifuss muscular dystrophy, autosomal recessive; EDMD3
Parent terms: is a autosomal recessive disease; is a Autosomal Emery-Dreifuss Muscular Dystrophy
